# ABaraappp

Organism: Caenorhabditis elegans
Source: Alliance of Genome Resources curated wild-type expression

embryonic cell

Genes expressed here (6):
- egl-18 (Putative transcription factor egl-18): (Nematoda Life Stage, in situ reporter) PMID:11532911
- elt-6 (Transcription factor elt-6): (Nematoda Life Stage, in situ reporter) PMID:11532911
- hlh-2 (Helix-loop-helix protein hlh-2): (Nematoda Life Stage, immunohistochemistry) PMID:9187144
- pes-1 (Forkhead box protein pes-1): (Nematoda Life Stage, in situ reporter) PMID:8162851
- pha-4 (Defective pharyngeal development protein 4): (Nematoda Life Stage, in situ reporter) PMID:18587405
- ref-1 (Regulator of fusion ref-1): (Nematoda Life Stage, in situ reporter) PMID:16376329

Identifier: WBbt:0006064
Parent terms: is a embryonic cell
